AGGCUCA
Mus musculus, miEAA, miRBase Seed family mature

microRNAs (2):
mmu-miR-3079-3p mmu-miR-7080-3p
